DEAR3 (AT2G23340)
Arabidopsis thaliana, AGRIS AtRegNet

DAP-seq targets, PMID 27203113 (2755):
3xHMG-box1, 4CL8, 5PTASE11, 5PTASE13, AAE5, AAO2, AARE, ABC1, ABCA5, ABCB1, ABCB17, ABCB22, ABCC7, ABCF2, ABCG12, ABCG22, ABCG34, ABCG39, ABCG40, ABCG5, ABCI19, ABCI21, ABI1, ABI2, ABR1,
ACA10, ACBP3, ACL, ACO2, ACR7, ACS2, ADF5, ADK1, ADS1, ADS2, ADT1, AFH1, AFP1, AFP2, AGC1.5, AGD1, AGF1, AGL77, AGL90, AGO10, AGP18, AGP19, AGP31, AGP4, AGP41,
AGP9, AHG1, AHL20, AHP5, AILP1, AIRP2, AKRP, ALDH2B7, ALMT9, ALN, AME3, AMK2, AMP1, AMR1, AMY3, AN, ANK1, ANL2, ANNAT3, ANTR2, AP4.3A, APC1, APG1, APG2, APS4,
ARA12, ARAD1, ARC5, ARC6, ARCK1, ARF1, ARF6, ARP, ARPC1A, ARPN, ARR11, ASIL1, ASP2, ASPG1, ASPGB1, AST91, AT-HF, AT-HSFB2B, AT1G01180, AT1G01225, AT1G01453, AT1G01471, AT1G01540, AT1G01810, AT1G01930,
AT1G01990, AT1G02180, AT1G02305, AT1G02391, AT1G02405, AT1G02460, AT1G02710, AT1G02870, AT1G03030, AT1G03520, AT1G03620, AT1G03830, AT1G04430, AT1G04480, AT1G04660, AT1G04680, AT1G04684, AT1G04800, AT1G04910, AT1G04930, AT1G05020, AT1G05135, AT1G05170, AT1G05290, AT1G05310,
AT1G05330, AT1G05370, AT1G05562, AT1G05650, AT1G05660, AT1G06148, AT1G06330, AT1G06630, AT1G06640, AT1G06750, AT1G06980, AT1G07280, AT1G07650, AT1G07795, AT1G07870, AT1G08050, AT1G08165, AT1G08210, AT1G08270, AT1G08340, AT1G08900, AT1G09157, AT1G09280, AT1G09310, AT1G09740,
AT1G09920, AT1G10140, AT1G10690, AT1G10747, AT1G10865, AT1G10990, AT1G11125, AT1G11265, AT1G11380, AT1G11560, AT1G11608, AT1G11700, AT1G11730, AT1G11740, AT1G11770, AT1G11850, AT1G11930, AT1G12050, AT1G12180, AT1G12380, AT1G12570, AT1G13350, AT1G13780, AT1G13820, AT1G13930,
AT1G14170, AT1G14390, AT1G14590, AT1G14680, AT1G14780, AT1G15060, AT1G15430, AT1G15825, AT1G15830, AT1G15840, AT1G16230, AT1G16350, AT1G16520, AT1G16630, AT1G16680, AT1G16790, AT1G16905, AT1G17270, AT1G17390, AT1G17410, AT1G17620, AT1G17630, AT1G18360, AT1G18486, AT1G19000,
AT1G19110, AT1G19140, AT1G19230, AT1G19310, AT1G19835, AT1G19960, AT1G20132, AT1G20270, AT1G20390, AT1G20680, AT1G20770, AT1G20970, AT1G20990, AT1G21140, AT1G21470, AT1G21475, AT1G21520, AT1G21530, AT1G21590, AT1G21670, AT1G21680, AT1G21738, AT1G21790, AT1G22230, AT1G22410,
AT1G22480, AT1G22610, AT1G22910, AT1G23030, AT1G23100, AT1G23300, AT1G23510, AT1G23560, AT1G23610, AT1G23830, AT1G24130, AT1G24530, AT1G24577, AT1G24610, AT1G25320, AT1G25370, AT1G25400, AT1G25510, AT1G25530, AT1G26160, AT1G26240, AT1G26650, AT1G26850, AT1G26880, AT1G27090,
AT1G27100, AT1G27150, AT1G27210, AT1G27420, AT1G27470, AT1G27710, AT1G27990, AT1G28390, AT1G28447, AT1G28600, AT1G28630, AT1G28660, AT1G28685, AT1G29040, AT1G29041, AT1G29100, AT1G29160, AT1G29240, AT1G29270, AT1G29470, AT1G29530, AT1G29720, AT1G29730, AT1G29760, AT1G29790,
AT1G30700, AT1G30720, AT1G30730, AT1G30780, AT1G30800, AT1G30870, AT1G31090, AT1G31240, AT1G31310, AT1G31710, AT1G31720, AT1G31790, AT1G31990, AT1G32120, AT1G32290, AT1G32630, AT1G32928, AT1G32970, AT1G32975, AT1G33020, AT1G33260, AT1G33265, AT1G33450, AT1G33610, AT1G33743,
AT1G33785, AT1G33811, AT1G33925, AT1G34070, AT1G35200, AT1G35220, AT1G35290, AT1G35435, AT1G35700, AT1G35830, AT1G35900, AT1G36150, AT1G36395, AT1G36420, AT1G36630, AT1G36800, AT1G37036, AT1G40091, AT1G42710, AT1G43245, AT1G43810, AT1G44191, AT1G44542, AT1G44760, AT1G44890,
AT1G44970, AT1G45010, AT1G45140, AT1G45163, AT1G45688, AT1G45760, AT1G47470, AT1G47655, AT1G48170, AT1G48590, AT1G48650, AT1G49032, AT1G49490, AT1G49580, AT1G49650, AT1G50040, AT1G50450, AT1G50659, AT1G50660, AT1G50732, AT1G50780, AT1G51090, AT1G51410, AT1G51540, AT1G51610,
AT1G51980, AT1G52270, AT1G52460, AT1G52910, AT1G53163, AT1G53210, AT1G53260, AT1G53530, AT1G53600, AT1G53610, AT1G54200, AT1G54500, AT1G54680, AT1G54740, AT1G54890, AT1G55040, AT1G55221, AT1G55360, AT1G55365, AT1G55430, AT1G55450, AT1G55690, AT1G55760, AT1G55928, AT1G56020,
AT1G56080, AT1G56100, AT1G56300, AT1G56500, AT1G56670, AT1G57550, AT1G57610, AT1G57650, AT1G57810, AT1G58643, AT1G60230, AT1G60380, AT1G61080, AT1G61415, AT1G61660, AT1G61667, AT1G61760, AT1G61850, AT1G61860, AT1G62010, AT1G62301, AT1G62330, AT1G62450, AT1G62500, AT1G62870,
AT1G62970, AT1G63040, AT1G63230, AT1G63420, AT1G63540, AT1G63830, AT1G64140, AT1G64142, AT1G64385, AT1G64450, AT1G64530, AT1G64700, AT1G65486, AT1G65710, AT1G66130, AT1G66220, AT1G66235, AT1G66910, AT1G67035, AT1G67570, AT1G67760, AT1G68220, AT1G68270, AT1G68440, AT1G68470,
AT1G68568, AT1G68585, AT1G69050, AT1G69080, AT1G69140, AT1G69430, AT1G69580, AT1G69950, AT1G70220, AT1G70270, AT1G70380, AT1G70550, AT1G70620, AT1G70630, AT1G70990, AT1G71290, AT1G71520, AT1G71690, AT1G71850, AT1G71865, AT1G72070, AT1G72090, AT1G72160, AT1G72175, AT1G72500,
AT1G72530, AT1G72580, AT1G72790, AT1G73570, AT1G73750, AT1G73810, AT1G73860, AT1G73875, AT1G74240, AT1G74440, AT1G74510, AT1G74910, AT1G75000, AT1G75550, AT1G75580, AT1G75710, AT1G75770, AT1G75800, AT1G75860, AT1G76020, AT1G76140, AT1G76185, AT1G76610, AT1G76620, AT1G76670,
AT1G76870, AT1G76940, AT1G77200, AT1G77260, AT1G77330, AT1G77340, AT1G77680, AT1G77830, AT1G77855, AT1G77880, AT1G77932, AT1G78040, AT1G78070, AT1G78310, AT1G78410, AT1G78560, AT1G78850, AT1G79030, AT1G79245, AT1G79660, AT1G80060, AT1G80120, AT1G80130, AT1G80180, AT1G80580,
AT1G80610, AT1G80745, AT1G80960, AT2G01008, AT2G01010, AT2G01020, AT2G01023, AT2G01080, AT2G01250, AT2G01460, AT2G01480, AT2G01680, AT2G01790, AT2G01920, AT2G01970, AT2G02023, AT2G02750, AT2G02830, AT2G03250, AT2G03360, AT2G03565, AT2G04090, AT2G04150, AT2G04190, AT2G04280,
AT2G04510, AT2G04680, AT2G04790, AT2G04930, AT2G05580, AT2G05590, AT2G05812, AT2G06130, AT2G06140, AT2G06290, AT2G07420, AT2G07704, AT2G08986, AT2G09187, AT2G09800, AT2G10300, AT2G10510, AT2G10602, AT2G10611, AT2G11462, AT2G11510, AT2G12040, AT2G12630, AT2G12646, AT2G12950,
AT2G13180, AT2G13300, AT2G13440, AT2G13660, AT2G13690, AT2G13706, AT2G13975, AT2G14180, AT2G14220, AT2G14255, AT2G14410, AT2G15320, AT2G15345, AT2G15410, AT2G15440, AT2G15765, AT2G15880, AT2G16210, AT2G16710, AT2G16760, AT2G16990, AT2G17000, AT2G17064, AT2G17695, AT2G17860,
AT2G18010, AT2G18245, AT2G18570, AT2G18630, AT2G18670, AT2G19630, AT2G19790, AT2G19806, AT2G19980, AT2G20030, AT2G20110, AT2G20330, AT2G20740, AT2G21130, AT2G21230, AT2G21830, AT2G21920, AT2G22180, AT2G22335, AT2G22590, AT2G22660, AT2G22900, AT2G23100, AT2G23540, AT2G23690,
AT2G23790, AT2G24255, AT2G24530, AT2G24560, AT2G24650, AT2G25130, AT2G25200, AT2G25430, AT2G25480, AT2G25520, AT2G25697, AT2G25760, AT2G25830, AT2G25910, AT2G25964, AT2G26240, AT2G27130, AT2G27310, AT2G27580, AT2G27660, AT2G27935, AT2G28080, AT2G28120, AT2G28280, AT2G28680,
AT2G28810, AT2G29030, AT2G29300, AT2G29660, AT2G29970, AT2G30000, AT2G30300, AT2G30560, AT2G30830, AT2G31560, AT2G31790, AT2G31930, AT2G31940, AT2G32291, AT2G32350, AT2G32380, AT2G32490, AT2G32520, AT2G32560, AT2G32580, AT2G32710, AT2G33000, AT2G33300, AT2G33550, AT2G33690,
AT2G33780, AT2G33793, AT2G34190, AT2G34300, AT2G34810, AT2G35345, AT2G35430, AT2G35540, AT2G35580, AT2G35760, AT2G35840, AT2G35920, AT2G35945, AT2G36030, AT2G36090, AT2G36220, AT2G36320, AT2G36520, AT2G36571, AT2G36632, AT2G36695, AT2G36720, AT2G36792, AT2G36950, AT2G36970,
AT2G37020, AT2G37310, AT2G37370, AT2G37530, AT2G37580, AT2G37660, AT2G37980, AT2G38000, AT2G38070, AT2G38520, AT2G38730, AT2G38870, AT2G39020, AT2G39360, AT2G39795, AT2G39980, AT2G40050, AT2G40116, AT2G40130, AT2G40200, AT2G40230, AT2G40233, AT2G40250, AT2G40360, AT2G40400,
AT2G40600, AT2G40990, AT2G41130, AT2G41170, AT2G41178, AT2G41231, AT2G41750, AT2G41770, AT2G41890, AT2G42220, AT2G42230, AT2G42320, AT2G42520, AT2G42550, AT2G42990, AT2G43150, AT2G43480, AT2G43490, AT2G43580, AT2G43720, AT2G43800, AT2G43850, AT2G44630, AT2G44930, AT2G45290,
AT2G45500, AT2G45590, AT2G45670, AT2G45870, AT2G46160, AT2G46300, AT2G46520, AT2G46535, AT2G46550, AT2G46630, AT2G47610, AT2G47670, AT2G47844, AT2G47970, AT2G48020, AT2G48090, AT3G01325, AT3G01400, AT3G01430, AT3G01570, AT3G01572, AT3G01630, AT3G01690, AT3G01760, AT3G01820,
AT3G01850, AT3G01860, AT3G01930, AT3G02060, AT3G02250, AT3G02280, AT3G02640, AT3G02740, AT3G02750, AT3G02900, AT3G02930, AT3G03270, AT3G03280, AT3G03320, AT3G03440, AT3G03726, AT3G03776, AT3G03890, AT3G04270, AT3G04550, AT3G04590, AT3G04600, AT3G04640, AT3G04840, AT3G04900,
AT3G05100, AT3G05190, AT3G05250, AT3G05450, AT3G05470, AT3G05560, AT3G06070, AT3G06130, AT3G06440, AT3G06470, AT3G06590, AT3G06770, AT3G06880, AT3G07010, AT3G07120, AT3G07250, AT3G07310, AT3G07320, AT3G07340, AT3G07480, AT3G07750, AT3G07760, AT3G07830, AT3G07870, AT3G08680,
AT3G09060, AT3G09080, AT3G09310, AT3G09405, AT3G09505, AT3G09630, AT3G09690, AT3G09915, AT3G09980, AT3G10080, AT3G10330, AT3G10430, AT3G10439, AT3G10440, AT3G10510, AT3G10760, AT3G10810, AT3G11320, AT3G11580, AT3G11590, AT3G11591, AT3G11760, AT3G11770, AT3G12000, AT3G12760,
AT3G12970, AT3G13175, AT3G13229, AT3G13500, AT3G13510, AT3G13560, AT3G13660, AT3G13672, AT3G13760, AT3G13845, AT3G13900, AT3G13910, AT3G14240, AT3G14480, AT3G14580, AT3G14800, AT3G14820, AT3G14870, AT3G15110, AT3G15180, AT3G15240, AT3G15250, AT3G15395, AT3G15470, AT3G15480,
AT3G15520, AT3G15530, AT3G15680, AT3G16330, AT3G16510, AT3G16800, AT3G17130, AT3G17580, AT3G17640, AT3G17720, AT3G17920, AT3G18282, AT3G18310, AT3G18360, AT3G18535, AT3G18880, AT3G18930, AT3G18950, AT3G19010, AT3G19070, AT3G19274, AT3G19320, AT3G19370, AT3G19430, AT3G19460,
AT3G19500, AT3G19550, AT3G19690, AT3G19910, AT3G19920, AT3G19990, AT3G20015, AT3G20390, AT3G20820, AT3G20978, AT3G20980, AT3G21215, AT3G21290, AT3G21320, AT3G21755, AT3G21781, AT3G21790, AT3G22160, AT3G22410, AT3G22540, AT3G22560, AT3G22800, AT3G22920, AT3G22968, AT3G22970,
AT3G23370, AT3G23450, AT3G23750, AT3G24065, AT3G24180, AT3G24200, AT3G24240, AT3G24530, AT3G24600, AT3G24760, AT3G24840, AT3G24850, AT3G25030, AT3G25060, AT3G25210, AT3G25600, AT3G25630, AT3G25670, AT3G25700, AT3G25805, AT3G25960, AT3G25990, AT3G26130, AT3G26265, AT3G26610,
AT3G26750, AT3G26770, AT3G26930, AT3G26950, AT3G27025, AT3G27130, AT3G27230, AT3G27809, AT3G28160, AT3G28193, AT3G28321, AT3G28330, AT3G28590, AT3G28830, AT3G29037, AT3G29240, AT3G29300, AT3G29375, AT3G29410, AT3G29644, AT3G29776, AT3G30281, AT3G30460, AT3G30737, AT3G30838,
AT3G30841, AT3G31314, AT3G31425, AT3G32389, AT3G32465, AT3G33055, AT3G33058, AT3G41761, AT3G41979, AT3G42150, AT3G42290, AT3G42386, AT3G42660, AT3G42836, AT3G43270, AT3G43315, AT3G43520, AT3G43583, AT3G44140, AT3G44326, AT3G44630, AT3G44710, AT3G44950, AT3G45256, AT3G45330,
AT3G45730, AT3G45770, AT3G45965, AT3G46430, AT3G46570, AT3G46810, AT3G47190, AT3G47836, AT3G47980, AT3G48240, AT3G48450, AT3G48460, AT3G48510, AT3G48550, AT3G48600, AT3G48860, AT3G48980, AT3G49230, AT3G49270, AT3G49300, AT3G49630, AT3G49820, AT3G50140, AT3G50210, AT3G50390,
AT3G50620, AT3G50650, AT3G50685, AT3G50860, AT3G50925, AT3G51190, AT3G51230, AT3G51238, AT3G51370, AT3G51500, AT3G51720, AT3G51930, AT3G52030, AT3G52170, AT3G52470, AT3G52561, AT3G52630, AT3G52680, AT3G52690, AT3G53365, AT3G53370, AT3G53600, AT3G53840, AT3G53910, AT3G53950,
AT3G54000, AT3G54290, AT3G54450, AT3G54510, AT3G54630, AT3G54802, AT3G54940, AT3G55350, AT3G55430, AT3G55485, AT3G55690, AT3G55700, AT3G55810, AT3G55840, AT3G55920, AT3G55960, AT3G56270, AT3G56600, AT3G56740, AT3G56770, AT3G56810, AT3G57070, AT3G57120, AT3G57400, AT3G57420,
AT3G57470, AT3G57540, AT3G57640, AT3G57780, AT3G57830, AT3G58630, AT3G58640, AT3G58795, AT3G58860, AT3G59052, AT3G59230, AT3G59290, AT3G59940, AT3G60060, AT3G60110, AT3G60245, AT3G60270, AT3G60410, AT3G60647, AT3G60730, AT3G60800, AT3G60810, AT3G60897, AT3G60965, AT3G60966,
AT3G60980, AT3G61200, AT3G61290, AT3G61300, AT3G61690, AT3G61721, AT3G61920, AT3G62070, AT3G62570, AT3G62590, AT3G62725, AT3G62820, AT3G63095, AT4G00467, AT4G00525, AT4G00530, AT4G00872, AT4G00955, AT4G01090, AT4G01400, AT4G01410, AT4G01703, AT4G01810, AT4G02010, AT4G02120,
AT4G02420, AT4G02650, AT4G02655, AT4G02660, AT4G02820, AT4G03010, AT4G03340, AT4G03460, AT4G03600, AT4G03745, AT4G03823, AT4G04190, AT4G04221, AT4G04392, AT4G05018, AT4G05500, AT4G06594, AT4G06700, AT4G07516, AT4G07795, AT4G07820, AT4G07825, AT4G07915, AT4G07950, AT4G07965,
AT4G08033, AT4G08450, AT4G08555, AT4G08580, AT4G08800, AT4G08867, AT4G08895, AT4G09340, AT4G09560, AT4G09587, AT4G10030, AT4G10130, AT4G10270, AT4G10390, AT4G10490, AT4G10650, AT4G10720, AT4G10750, AT4G11270, AT4G11400, AT4G11570, AT4G11870, AT4G11911, AT4G11950, AT4G12005,
AT4G12050, AT4G12065, AT4G12240, AT4G12290, AT4G12360, AT4G12410, AT4G12432, AT4G12590, AT4G12650, AT4G12790, AT4G12980, AT4G13100, AT4G13110, AT4G13120, AT4G13615, AT4G13860, AT4G13990, AT4G14090, AT4G14260, AT4G14300, AT4G14301, AT4G14330, AT4G14380, AT4G14930, AT4G14970,
AT4G15120, AT4G15260, AT4G15270, AT4G15970, AT4G16024, AT4G16040, AT4G16140, AT4G16550, AT4G16770, AT4G16790, AT4G16980, AT4G17440, AT4G17453, AT4G17587, AT4G17610, AT4G17718, AT4G17840, AT4G17975, AT4G18030, AT4G18530, AT4G18670, AT4G19070, AT4G19410, AT4G19830, AT4G20210,
AT4G20310, AT4G20325, AT4G20830, AT4G20840, AT4G20860, AT4G21060, AT4G21140, AT4G21213, AT4G21437, AT4G21580, AT4G21740, AT4G21902, AT4G21926, AT4G22020, AT4G22160, AT4G22290, AT4G22360, AT4G22380, AT4G22490, AT4G22505, AT4G22580, AT4G22620, AT4G23030, AT4G23090, AT4G23420,
AT4G23490, AT4G23520, AT4G23540, AT4G23760, AT4G24170, AT4G24310, AT4G24610, AT4G24760, AT4G24780, AT4G24805, AT4G24830, AT4G25890, AT4G26005, AT4G26030, AT4G26540, AT4G26830, AT4G27020, AT4G27435, AT4G27720, AT4G28080, AT4G28380, AT4G28405, AT4G28410, AT4G28650, AT4G28800,
AT4G29000, AT4G29020, AT4G29030, AT4G29240, AT4G29310, AT4G29360, AT4G29400, AT4G29440, AT4G29640, AT4G29780, AT4G29850, AT4G30072, AT4G30097, AT4G30250, AT4G30370, AT4G30780, AT4G31115, AT4G31265, AT4G31470, AT4G31890, AT4G32330, AT4G32375, AT4G32390, AT4G32700, AT4G32800,
AT4G33060, AT4G33230, AT4G33660, AT4G33870, AT4G33970, AT4G34090, AT4G34180, AT4G34280, AT4G34310, AT4G34415, AT4G34480, AT4G34500, AT4G34540, AT4G35140, AT4G35240, AT4G35320, AT4G35380, AT4G36010, AT4G36032, AT4G36105, AT4G36195, AT4G36510, AT4G36610, AT4G36660, AT4G36840,
AT4G36945, AT4G36960, AT4G36970, AT4G37420, AT4G37445, AT4G37660, AT4G37690, AT4G37895, AT4G38260, AT4G38340, AT4G38401, AT4G38405, AT4G38552, AT4G38760, AT4G38810, AT4G38900, AT4G38950, AT4G39050, AT4G39580, AT4G39600, AT4G39760, AT4G39795, AT4G39810, AT4G39838, AT4G39952,
AT4G40070, AT59, AT5G01110, AT5G01170, AT5G01200, AT5G01210, AT5G01215, AT5G01250, AT5G01595, AT5G01670, AT5G01740, AT5G01780, AT5G01849, AT5G01880, AT5G01980, AT5G02430, AT5G02450, AT5G02460, AT5G02650, AT5G02760, AT5G02870, AT5G02890, AT5G02950, AT5G02970, AT5G03030,
AT5G03140, AT5G03380, AT5G03430, AT5G03590, AT5G03660, AT5G03795, AT5G03810, AT5G03980, AT5G04170, AT5G04235, AT5G04310, AT5G04390, AT5G04420, AT5G04460, AT5G04550, AT5G04680, AT5G04690, AT5G04885, AT5G05050, AT5G05090, AT5G05190, AT5G05220, AT5G05250, AT5G05320, AT5G05330,
AT5G05550, AT5G05570, AT5G05790, AT5G05820, AT5G06270, AT5G06440, AT5G06480, AT5G06520, AT5G06560, AT5G06590, AT5G06670, AT5G06700, AT5G07315, AT5G07730, AT5G08010, AT5G08200, AT5G08390, AT5G08450, AT5G08540, AT5G08580, AT5G09430, AT5G09620, AT5G09760, AT5G09820, AT5G09975,
AT5G10130, AT5G10340, AT5G11090, AT5G11240, AT5G11460, AT5G11550, AT5G11570, AT5G11620, AT5G11720, AT5G11770, AT5G11850, AT5G11900, AT5G11930, AT5G11940, AT5G12000, AT5G12050, AT5G12100, AT5G12460, AT5G12940, AT5G13030, AT5G13210, AT5G13470, AT5G13655, AT5G13780, AT5G14090,
AT5G14230, AT5G14370, AT5G14540, AT5G14690, AT5G14860, AT5G14970, AT5G15010, AT5G15060, AT5G15400, AT5G15581, AT5G15620, AT5G15640, AT5G15750, AT5G15940, AT5G16030, AT5G16130, AT5G16210, AT5G16350, AT5G16380, AT5G16550, AT5G17070, AT5G17150, AT5G17350, AT5G17460, AT5G17700,
AT5G17830, AT5G17980, AT5G18370, AT5G18460, AT5G18540, AT5G18600, AT5G18850, AT5G19090, AT5G19440, AT5G19570, AT5G19630, AT5G19760, AT5G19900, AT5G20160, AT5G20260, AT5G20560, AT5G20820, AT5G21080, AT5G21940, AT5G22390, AT5G23212, AT5G23360, AT5G23520, AT5G23955, AT5G24070,
AT5G24316, AT5G24580, AT5G24820, AT5G25045, AT5G25100, AT5G26630, AT5G26730, AT5G26790, AT5G26848, AT5G26960, AT5G27095, AT5G27690, AT5G27990, AT5G28280, AT5G28295, AT5G28300, AT5G28442, AT5G29058, AT5G31804, AT5G32450, AT5G32522, AT5G32600, AT5G34480, AT5G34930, AT5G35370,
AT5G35660, AT5G35760, AT5G35830, AT5G35870, AT5G35935, AT5G35960, AT5G36210, AT5G37130, AT5G37170, AT5G37310, AT5G37480, AT5G37750, AT5G37790, AT5G38300, AT5G38310, AT5G38460, AT5G38600, AT5G38720, AT5G38820, AT5G39020, AT5G39220, AT5G39370, AT5G39410, AT5G39581, AT5G39990,
AT5G40310, AT5G40450, AT5G40460, AT5G40540, AT5G40790, AT5G40800, AT5G40981, AT5G41140, AT5G41190, AT5G41330, AT5G41450, AT5G41580, AT5G41810, AT5G41870, AT5G41900, AT5G41940, AT5G42050, AT5G42070, AT5G42210, AT5G42250, AT5G42405, AT5G42450, AT5G42635, AT5G42720, AT5G42840,
AT5G42860, AT5G43020, AT5G43150, AT5G43240, AT5G43400, AT5G43410, AT5G43440, AT5G43450, AT5G43690, AT5G43870, AT5G43950, AT5G44040, AT5G44060, AT5G44080, AT5G44220, AT5G44350, AT5G44570, AT5G44575, AT5G45000, AT5G45275, AT5G45920, AT5G46260, AT5G46600, AT5G46730, AT5G46870,
AT5G46874, AT5G46890, AT5G47030, AT5G47290, AT5G47420, AT5G47550, AT5G47860, AT5G48460, AT5G48480, AT5G48550, AT5G48560, AT5G48730, AT5G48760, AT5G49110, AT5G49138, AT5G49180, AT5G49280, AT5G49440, AT5G49600, AT5G49640, AT5G49790, AT5G49840, AT5G49920, AT5G50010, AT5G50011,
AT5G50012, AT5G50020, AT5G50360, AT5G50860, AT5G51440, AT5G51590, AT5G51670, AT5G51800, AT5G51890, AT5G51900, AT5G51920, AT5G51930, AT5G52430, AT5G52840, AT5G52890, AT5G52970, AT5G53220, AT5G53260, AT5G53270, AT5G53500, AT5G53750, AT5G54165, AT5G54210, AT5G54720, AT5G55070,
AT5G55100, AT5G55180, AT5G55270, AT5G55507, AT5G55570, AT5G55660, AT5G55855, AT5G55893, AT5G56100, AT5G56240, AT5G56880, AT5G56890, AT5G57010, AT5G57100, AT5G57123, AT5G57310, AT5G57340, AT5G57391, AT5G57570, AT5G57710, AT5G58000, AT5G58020, AT5G58090, AT5G58400, AT5G58540,
AT5G58570, AT5G58680, AT5G59210, AT5G60460, AT5G60680, AT5G60710, AT5G60966, AT5G60990, AT5G61200, AT5G61290, AT5G61350, AT5G61412, AT5G61570, AT5G61660, AT5G61710, AT5G61880, AT5G62130, AT5G62210, AT5G62280, AT5G62290, AT5G62560, AT5G62720, AT5G62820, AT5G63087, AT5G63190,
AT5G63290, AT5G63350, AT5G63410, AT5G63690, AT5G63820, AT5G63930, AT5G64480, AT5G64735, AT5G65100, AT5G65170, AT5G65300, AT5G65305, AT5G65470, AT5G65530, AT5G65660, AT5G65860, AT5G65880, AT5G66053, AT5G66770, AT5G66810, AT5G66840, AT5G67000, AT5G67010, AT5G67130, AT5G67340,
AT5G67455, AT5G67640, ATA1, ATB' GAMMA, ATBET12, ATBETAFRUCT4, ATCHR12, ATCSLA09, ATG18G, ATG8H, ATGSTF13, AtHB23, ATHM2, AtIPCS3, ATL43, ATL5, ATL9, ATMDAR2, ATMS1, ATP-PRT2, ATPD, ATPMEPCRC, ATPMEPCRD, ATRER1C1, AtRZ-1c,
ATTPPA, ATU2AF65A, AUF2, AUX1, AVA-P2, AVP1, AXS2, BAC2, BAG1, BAM1, BAM5, BBX12, BBX13, BBX14, BBX17, BBX28, BBX30, BCAT4, BCB, BCCP2, BEE2, BEH1, BEL10, BET9, BETA-TIP,
BGAL10, BGAL3, BGAL9, BGLU16, BGLU29, BGLU3, BGLU33, BGLU6, BGLU8, BHLH100, BHLH32, BIP2, BKI1, BLH2, BLI, BME3, BMY3, BON2, BOR5, BPM1, BPM2, BRI1, BRIZ1, BSK10, BSK2,
BSK7, BSK9, BTF3, BTI3, BUBR1, bZIP7, BZO1, C/VIF2, CAK4, Cand7, CAT6, CAX7, CCD7, CCoAOMT1, CCP2, CCR1, CCR2, CCR3, CDC48C, CDI, CDKB1;2, CDKD1;3, CDT1A, CEG, CEJ1,
CEL3, CEN2, CEP3, CER3, CESA1, CESA2, CESA5, CESA6, CEV1, ChiC, CHLM, CHR1, CHX24, CHX25, chx28, CIA2, CIB1, CIB5, CIL, CIPK1, CIPK15, CIPK18, CIPK19, CIPK4, ckl4,
CKS, CLC-A, CLC-E, CLE14, CLE16, CLE43, CLE5, CLF, CLL2, CLPS5, CML41, CMPG1, CNGC15, CNGC18, CNI1, COB, COBL5, COI1, COL4, COPT3, COR47, COX17, CP1, CPK15, CPK4,
CPL3, CPSF30, CPSF73-II, cPT4, CRCK1, CRCK2, CRF1, CRF6, CRF7, CRF8, CRK15, CRK32, CRK42, CRR21, CRR42, CSDP1, CSI1, CSK, CSLB04, CSLC04, CSLC5, CSLD2, CSLE1, CSLG3, CSP41A,
CSTF77, CTL2, CUC2, CUL4, CWINV2, CYCD4;2, CYCJ18, CYCP1;1, CYP702A8, CYP705A20, CYP705A23, CYP706A1, CYP706A4, CYP707A1, CYP707A2, CYP708A2, CYP709B2, CYP718, CYP71B21, CYP71B22, CYP71B31, CYP71B5, CYP76C1, CYP77A6, CYP77A9,
CYP78A10, CYP78A5, CYP81D2, CYP81F4, CYP82G1, CYP86A1, CYP86A2, CYP91A2, CYP96A5, CYP98A9, DAA1, DAD1, DAW1, DCL1, DCL4, DEAR2, DEAR3, DEG1, DELTA-TIP, DES1, DFB, DGR2, DHS1, DIC2, DIC3,
DIM1A, DJ1B, DPA4, DRM2, DWF4, E1 ALPHA, E2F3, EB1a, EB1B, EBF2, ECS1, EDA31, EDA5, EDA6, EGL3, eIFiso4G1, ELC, ELF7, emb1129, EMB1144, emb1427, EMB1467, EMB175, EMB2271, emb2458,
EMB2730, emb2742, EMB2756, EMB2766, EMB2770, EMB2771, EMB3135, EMP1, EMS1, ENODL14, ENODL15, ENODL16, ENODL2, ENODL3, ENODL9, ENT4, EPF1, EPF2, ERD10, ERD2, ERD3, ERF11, ERF3, ERF38, ERF53,
ERF8, ERF9, ESC, ETC1, ETFBETA, ETP1, EULS3, EXL7, EXLA2, EXO70H7, EXPA10, EXPA12, EXPA14, EXPA4, EXPB1, EXPB3, FAS4, FBH2, FBH3, FBS1, FBW2, FCLY, FD3, FEI2, FEZ,
FH4, FH6, FH8, FIB2, FIM1, FIP1, FLA1, FLA15, FLA17, FLA2, FLA7, FLA8, FMO GS-OX4, FRI, FRO1, FRS2, FRS4, FTRA1, ftsh3, FTSZ1-1, FU, GAD3, GAE6, GAI, GalAK,
GATA4, GATA5, GATA6, GATA7, GATA9, GATL2, GATL3, GATL5, GAUT1, GAUT15, GAUT9, GCN2, GCR1, GCT, GDAP1, GDU6, GER2, GGT2, GH3.1, GH9A1, GH9A4, GH9B1, GH9B17, GH9B18, GH9B7,
GH9B8, GH9C2, GIK, GIP1, GIS2, GL3, GLCAK, GLDH, GLOX1, GLR1.1, GLT1, GolS1, GolS3, GPAT2, GPAT6, GPX2, GR1, GRF5, GRP2, GRP23, GRP4, GRP5, GRP7, GSA1, GSL05,
GSTT2, GSTU6, GT18, GTR1, GUN1, GYRA, H2AXA, HA2, HAC5, HAI2, HAM1, HAM2, HAT1, HAT14, HB-3, HB-8, HB25, HB33, HB34, HCA2, HDA6, HDA9, HDG11, HFR1, HGPT,
HIP1, HIPP27, HKL3, HLS1, HMG1, HON4, Hop1, HPL1, HPR3, HRS1, HSFA3, HSL1, HSP17.4, HSPRO2, HTB2, HVA22D, HVA22E, HXK2, HXK3, IAA10, IAMT1, IAR4, IBR3, IBR5, ICL,
IDD1, IDD12, IDD2, IDD5, IDL2, IDL5, ILP1, IMPA-2, IND, INP1, INVH, IPMI2, IPP2, IPT6, iqd15, IQD19, iqd21, IQD22, IQD23, IQD3, IRX15-L, JAG, JAZ10, JMJD5, JP630,
KAI2, KAK, KAT3, KCO5, KCS5, KEA4, KEG, KIN11, KIWI, KLCR3, KNAT3, KNAT4, KPHMT1, KT2, LAC1, LAC10, LAC5, LACS3, LARP1c, LARP6b, LBD11, LBD18, LBD29, LBD9, LCR66,
LEA4-5, LEC1, LGT9, LHB1B2, LHCA2, LHCB4.1, LHCB4.2, LHT1, LOG6, LOI1, LON3, LOX4, LOX5, LPA3, LPAT2, LRL1, LRP1, LRX1, LRX2, LRX3, LSF1, LSH10, LSH2, LSH4, LSP1,
LTP2, LUG, LYK3, LYK5, LYM1, MAGO, MAKR2, MAN5, MAP65-8, MAP70-1, MAPKKK15, MAPKKK16, MAPKKK17, MAPKKK18, MAPKKK20, MAPR3, MAT3, MCM4, MCM6, MCM8, MCT2, MDHAR, MEE21, MEE23, MEE26,
MEE31, MEE50, MEE59, MEF18, MEI1, MES3, MES5, MES7, MGL, MGT4, MIND, MIR166g, MIR169c, MIR172b, MIR390a, MIR777, MKP1, MKS1, MLO5, MLP423, MMZ3, MOL1, MORF1, MP, MPK20,
MPK4, MRLK, MRPL11, MSBP1, MSL3, MSL4, MSL5, MSR1, MSR2, MSRB7, MSS1, MTA, MTHFR2, MTO3, MUM4, MUR3, MURE, MYB0, MYB102, MYB120, MYB122, MYB29, MYB3R-5, MYB45, MYB5,
MYB56, MYB73, MYB97, MYB99, MYBR1, NAC028, NAC044, NAC046, NAC058, NAC060, NAC073, NAC2, NADP-ME4, NAGK, NAGS1, NAKR2, NAM, NANA, NAP57, NAR1, NAT12, NAT8, NATA1, NBR1, NCED2,
NCED3, NDA1, NDL2, NEK3, NET2D, NF-YB3, NF-YC7, NGA2, NHD1, NHL1, NHL2, NHL8, NIC2, NIC3, NIMIN-2, NIP6;1, NIT2, NKS1, NLP7, NodGS, NOI, NP3, NPL41, NRAMP2, NRPB5,
NRPD7, NRS/ER, NRT1.1, NRT1.6, NRT1.8, NRT2.5, NS2, NSF, NSH3, NTMC2T5.1, NTRA, NTRC, NTT, NUDT11, NUDT6, NUDX26, NVL, OBE1, OBP1, OBP3, OBP4, OCT5, OEP16-1, OEP37, OEP7,
OFP1, OFP12, OFP16, OFP7, OPR1, OPR2, OPS, ORP1A, P1R3, p24delta5, P58IPK, PAA1, PAB8, PAKRP1, PAL1, PAO1, PAO3, PAO5, PAP21, PAP22, PAP25, PAPS3, PARVUS, PBC2, PBL1,
PCK1, PCL1, PCS1, PDC2, PDC3, PDE331, PDF1.5, PDR2, pEARLI4, PEN2, PEN3, PER64, PERK12, PERK13, PERK14, PERK15, PERK2, PERK5, PERK8, PES2, PFK2, PFK5, PG2, PGA4, PGDH,
PGIP1, PGIP2, PGL34, PGL5, PGPS2, PHOS34, PHOT1, PHOT2, PHS1, PHT1;6, PHT1;7, PHT4;2, PHYA, PIF4, PIL5, PIN3, PIN4, PIN6, PIP1;4, PIP2A, PIP5K6, PLA-I{beta]2, PLC5, PLDBETA1, PLP6,
PLP8, PLP9, PLPB, PLSP1, PME3, PME38, PME61, PMH2, PMM, POLGAMMA2, POM1, PP2-B15, PPa4, PPC3, PPDK, pPLAIIIbeta, PPOX, PPX1, PRA1.B1, PRA1.B2, PRA1.B4, PRA1.E, PRA1.G1, PRF5, PRK6,
PRMT11, PRP1, PRP2, PRP39, PRP4, PRS3, PRX52, PRXR1, PS1, PSB29, PSD3, PTAC13, PTB1, PTL, PTR1, PUB12, PUB23, PUB43, PUB45, PUB9, PUM20, PUT2, PWP2, PXY, PYL2,
PYL6, PYL7, PyrD, QUA1, QWRF2, RAB18, RABA5b, RABA5E, RABB1a, RABB1C, RACK1C_AT, RAD23A, RALFL24, RALFL33, RALFL34, RAP2.1, RAP2.10, RAPTOR1, RAS1, RBE, RBL3, RBP31, RBP45B, RBP47C, RBP47C',
RCAR1, RCF3, RCI2B, RD21A, RD22, RECQ4A, REF6, REN1, RFC2, RHA1, RHA2B, RHA3A, RHA3B, RHL1, RIBA2, RIC2, RIE1, RKF3, RKP, RL5, RL6, RLK, RLK1, RLK4, RLK902,
RLP11, RLP27, ROC3, ROF1, ROH1, ROL5, ROPGEF1, ROPGEF11, ROPGEF2, ROXY1, RP1, RPL, RPL24A, RPS15AD, RPSAb, RR1, RR10, RR20, RRP41, RSW3, RSZ22, RTV1, RUP1, RUS1, RWA1,
RWA2, RXF26, SADHU10-1, Sadhu4-2, SADHU7-1, SAHH2, SAM-2, SAUR9, SBP3, SBT1.3, SBT3.3, SBTI1.1, SCAMP2, SCL3, SCL8, SCO3, scpl18, SCPL7, SDP6, SEC15A, SEN1, SERAT2;1, SFC, SHA1, SHM1,
SHN2, SHN3, SHV2, SK4, SKIP2, sks15, sks3, sks5, SKS6, SLK1, SLP1, smB, SMT2, SNOR77, SNRK2.5, SNX2a, SOB3, SOL1, SON1, SOS5, SPA2, SPD1, SPDS3, SPL1, SPL12,
SPL8, SQE3, SR1, SRC2, SRF5, SRF6, SRF8, SRS6, SS2, SS3, STH, STO, STP12, SUN1, SUN2, SUS3, SUT2, SUT4, SUVR2, SUVR4, SVP, SVR7, SWEET12, SWEET9, SWEETIE,
SWI1, SYP32, SYP61, SYTB, TAA1, TAAC, TAF13, TAG1, TBL2, TBL23, TBL27, TBL28, TBL32, TBL41, TBL43, TBL45, TBL5, TCP1, TCP14, TCP17, TCP3, TCP4, TCP8, TCP9, TEL2,
TET2, TET9, TFIIB, TH8, THFS, TIM13, TIM44-2, TIP, TIP2, TIP3;1, TLP-3, TLP5, TOC64-V, TOR, TPI, TPPF, TPR12, TPR2, TPR3, TPS03, TPS10, TPX2, TRM22, TRM25, TRP1,
TRS120, TRY, TSD2, TSK, TT5, TT7, TTL1, TUB4, UBP12, UBP19, UBQ7, UCC3, UDG4, UGD3, UGP1, UGT71C1, UGT71C2, UGT72E2, UGT74F2, UGT75B1, UGT78D3, UGT80B1, UMAMIT7, UNE10, UNE7,
UPL6, VFB3, VHA-A, VPS46.2, VSR4, WAKL3, WDR5a, WIH1, WIP3, WIP4, WNK1, WNK2, WOX1, WOX13, WPP2, WRKY11, WRKY2, WRKY26, WRKY28, WRKY3, WRKY30, WRKY42, WRKY49, WRKY58, WRKY59,
WRKY7, WRKY8, XBAT33, XDH1, XIA, XIB, XIC, XLG2, XRN4, XT2, XTH32, XTH4, XTH6, XTH8, XXT3, XXT5, YAB3, YAO, YKT61, YUC1, YUC3, YUC4, YUC6, YUC7, ZF14,
ZFHD1, ZFN3, ZFP8, ZIP5, ZWI
